# ZNF789 (zinc finger protein 789)

Organism: Homo sapiens
Source: ChEA3 tissue library, ovary
Content: genes co-expressed with the factor in samples of this tissue

Co-expressed genes (300):
RP11-15G8.1, CHRM5, OR7E59P, MISFA, RP11-346I3.2, RP11-192M23.1, HNRNPA1P28, MAGEB10, FAAP24, SIGLEC9, NANOG, MTATP6P4, OR7E35P, RP11-187E13.3, RP11-383G6.4, CTD-2593A12.3, NECAP1P2, RP11-430G17.1, AC005307.3, RP11-323K10.1, RP11-465I4.3, OR4A7P, HMGB3P11, HMGB1P17, RP11-504E21.1,
RPL36AP48, MAPRE1P1, RP11-560B16.5, MLECP1, SSR1P2, RP11-391J13.1, RP11-758H6.1, THAP12P4, OR4A43P, RP11-608O8.2, RP11-485B17.10, RPSAP68, IGHV3-75, RP6-127F18.2, RP11-629F19.1, ADAM20P3, OR4D5, H3P38, ACTG1P23, RP11-400G3.3, CTD-2299E8.1, RP11-487I5.4, UGT1A11P, HNRNPKP1, GALP,
RP11-497J7.4, EI24P3, OR7E26P, BRD9P1, RP11-210K20.6, DHRS7C, IGHV1OR16-2, OR56A7P, AP001425.14, SAP18P3, AL590763.5, MTHFD2P7, RP11-25J3.2, CNPY1, TCEAL5, DDX11L8, CCKAR, AC005040.3, RP11-420O16.2, ASS1P5, HMGB3P22, MIPEPP1, MBL3P, RP11-737O24.3, KLRK1,
RP11-216N21.1, MAGEE2, CTD-2315A10.2, RP11-1167A19.6, RP11-794C22.2, XRCC6P2, RP11-777B9.1, IGKV1D-42, ZNF766, RP4-701O16.5, CTC-490E21.13, RP11-1003J3.1, AC000367.1, RP3-391O22.3, RP11-123C21.2, SEPTIN12, AC241377.1, SRRM4, RCBTB2P1, RP11-546B8.3, ACTG1P4, HTR5BP, HNRNPLP1, RP11-345E19.2, RP1-13D10.2,
API5P1, RP11-440D17.2, SMIM2, OR3A3, RP11-325P15.1, RP11-318K12.1, PRAMEF18, CFAP65, CHRM1, PEBP4, AC074141.3, HNRNPA1P40, RP11-310N16.1, DFFB, ACTL11P, CSAG2, KLC4, OR10J8P, OR7A3P, ADCY2, RP11-314N2.2, GEMIN6, AC007237.2, TCERG1L, IQUB,
MKRN3, OPRPN, FOXN1, SPACA5, POLR2J2, RP3-486D24.1, ARHGAP23P1, SUCLA2P2, RP3-406C18.2, SIGLECL1, RP11-775J23.2, VN1R21P, CDRT15P5, RP11-65N13.6, RP11-452D2.2, RP11-122L4.2, RGSL1, KRT16P1, RPS4XP14, CLEC1B, NOX5, PGBD4P2, RP11-624D20.1, WDR93, KCNS2,
RPL32P3, NHLH1, GPR42, RP11-24B13.2, DSC2, PROX1, ZNF670-ZNF695, RELCH, TRAV10, RP11-212D19.5, DBIL5P2, RUNDC3A, AC073065.3, CA5A, KRT18P55, RP11-147B8.4, NIPSNAP3B, RP11-2I17.1, ASB4, RP11-277J24.1, RP11-257K9.8, RPL3L, LRRC36, KCNJ6, SRRM5,
INCA1, SLC44A3, GAPDHP24, SCRG1, TEP1, LRRC14B, TAS2R39, MDGA2, MYL6P4, GXYLT1P4, ZNF470, POM121L4P, SLC16A14P1, AKIP1, TMEM191C, RP11-1109M24.14, CICP9, MTCO3P16, RP11-631M21.7, XCR1, SNX18P7, CNOT2, GXYLT1P3, FAM231B, KRT18P14,
RLN3, TIGD1, PRELP, FAM149B1P1, RP11-306I1.1, AP000619.5, LRCH3, MOXD2P, PRSS1, OR2A13P, OR11H3P, HTN1, NBPF22P, RP11-434C1.6, SLC10A2, ROPN1B, BRCC3P1, GDNF, RPL12P6, KRT18P54, UPP2, RPS20P4, RP11-153I24.5, TTLL2, PSG2,
TAC1, FNBP1P1, PKD1L3, ADAMTSL3, MAP3K12, IQCF3, GOLGA6L22, NAP1L6P, ZNF578, RABL2B, ST13P11, CDH9, MORN1, GRM6, FABP7, CCDC169, HOOK3, KIZ, HCRTR2, CTD-2349B8.1, DDO, AL356289.1, RGS14, PRAMEF1, RPL3P8,
RP11-231P20.6, ZC3H6, CPA1, ARHGAP15, TEX26, PRDM14, LY9, TAS2R13, SUMO2P1, AKR1B1P7, KANK3, ZNF397, GEN1, RPA4, RBMX2P5, DMC1, MTRFR, RP11-106J23.1, GSG1, RP11-224O19.4, NME7, MUC22, LY6G6E, FAM161A, GSDMA,
AC004980.10, HCRTR1, RP11-350G24.2, OR3B1P, RGS8, RP11-177A2.5, ZNF566, REX1BD, UPF2, CTB-23I7.3, RP11-334L9.1, ADRA2B, BCL6, AC079753.5, ZNF662, SCGB3A2, PLA2G4D, SYNC, OR2A9P, RP11-398A8.1, CCDC90B, MORN3, CH17-64J14.4, SYDE2, DPRX
